Organism: Caenorhabditis elegans
Source: TransmiR v3, ChIP-seq

Level 1: binding at a predicted promoter (6):
- cel-mir-230
- cel-mir-243
- cel-mir-356a
- cel-mir-5549
- cel-mir-60
- cel-mir-84

Level 2: binding at a promoter supported by high-throughput data (3):
- cel-mir-55
- cel-mir-54
- cel-mir-56

Transcription factor: lin-11 (Protein lin-11)
